COLO205
Homo sapiens, Harmonizome dataset CCLE Cell Line Gene Expression Profiles

Set type: cell line
Association: gene-cell line associations by differential expression of gene across cell lines
Measurement: gene expression by microarray

High expression (454):
STYXL2 MTIF3 UBXN10 LOC100507537 ZBTB7C-AS2 BAAT OXGR1 RASSF10 ALG5 UNC5CL MTFR2 OARD1 FLJ38717 MICU2 FBXO9 APOBEC1 SAYSD1 CXCR1 DNAJC3 TST SAP18 MRPL57 PEX7 SPATA13 PRR9
ABHD12B PLA2G2A ASB4 TSPO2 GUCA1B SHF TLCD2 LRCH1 MTRF1 B3GALT5 EPHB2 PDZD9 AAA1 RNF6 PEX39 ARHGAP26 RFK PIWIL1 AACS TMEM62 DNAJC15 NPAP1 BRWD1-AS1 HOXC5 HCN1
BTBD9 TLDC2 WFDC9 MRPS10 PHGR1 PDK3 ERICH4 LRRC36 YBX2 MPST LINC00460 ARHGEF15 PRAP1 FASTKD5 LNX2 BTNL3 ANKRD40CL UBR2 CILK1 FAM3B SOWAHA PRSS3 HBS1L OR1J2 CHST11
ERAP1 CCDC54 CXCR3 BSPRY TOMM6 LOC100134368 AHI1 IFT88 CHAD MIR4500HG ZNF69 DEPDC7 LOC643201 CREG2 PCK1 LRRC66 TBCC MIPEP SMIM2-AS1 LAD1 MRPS31 DIS3 TTC39B DPH6 CLYBL
B3GAT1-DT BYSL MKKS XPO4 DGKQ SLC28A2 S100A5 OR10A3 ASPRV1 AIFM3 PRSS3P2 VN1R2 IFT172 IL20RA MED4 SPATA19 GPX2 IBA57 LUZP4 OR1Q1 USPL1 BTN1A1 ARHGAP27 ZDHHC20 NPHS2
CALHM3 LINC00466 DNAJC9-AS1 MED20 EPB41L4B CDK15 GFRA4 TSC22D1 LOC728084 TTTY5 CYP27A1 SCGB2B2 HSPA5 WDR88 ZBTB7C MVB12B LINC02145 GRM8 GZMH TMEM14A COG3 GPALPP1 KCNK5 TNK2 ZSCAN12P1
HSPA12A GMNC SLC52A2 GCM2 CDADC1 TESMIN SORBS1 TPRXL GLO1 LOC100505841 SPATA31G1 LOC388780 ALDH8A1 FGF3 CCR6 SIMC1 ZNF154 COG6 POMP CRYL1 STPG2 CCL24 SLC46A3 ESD SERPINA4
SOX30 SLC45A3 ARGLU1-DT LYZL4 DLL4 PPIP5K1 FGF19 SPMIP9 NAXD MAP7 SMOC2 TBPL1 UCHL3 CYP3A43 BRME1 MRPL23 UTP14C LOC113230 KLHL3 C5orf63 CYP4F2 C9orf152 FBXL6 TMEM235 TCF7
ERICH6 GPR101 SACK1F SLC52A3 EXOSC8 TRERF1 LRP5L TGM5 GLIS3-AS1 FAXDC2 CACNA1E UGT2B4 ZNF750 SGK2 PLA2G4F MYO15B FOXP4 SURF6 GALK2 TMPRSS2 NTPCR VWA8 GMDS MRRF PPCDC
KREMEN1 TAF9 NUDT15 GJB2 MLXIPL UBAC2 KRTAP4-5 MGST3 ACADS ABHD2 SP5 ST20-AS1 ITPKA SPAG11B TPT1-AS1 UBR4 PROSER1 SLC12A7 NEK3 ATP11A CYP2B6 GPA33 PRSS50 FAM169A INTS6-AS1
LCE2B EPSTI1 TM9SF2 SKA3 APOBEC2 MRPL48 LOC149373 ALS2 TRAF5 ASB16 HDAC4 FEM1C PPP1R1B COX11 EVPL SACK1B WBP4 IZUMO1 RIBC2 LINC00293 MCM3 ZNF700 LCK OR1J4 NDUFAF1
CHIA BCL2L15 CLN5 SUGT1 DEDD2 TLX1 GPR35 ARHGEF10L LINC00543 OIP5 B3GALT5-AS1 GATC CYP17A1 TNS4 ODF4 CDC42BPA LOC285095 GSDMB FERMT1 HGD MGME1 MGC16025 CCDC158 C6orf132 UBR1
SPATA2 SP2 LINC02860 LOC284578 GTF2A2 SUCLA2 N4BP2L2 REEP6 AQP1 DLEU1 NBPF3 ERI2 FCN1 EGFLAM-AS2 NTSR2 CYP4F12 STS LIMK2 C4BPA FGD5 SLC17A1 TRAV8-1 AKR1C4 IL40 PGC
SCML4 ACY3 DEFB132 CFAP74 GTF3C5 NFYA ACTR5 LOC100505664 MRPL50 TAF8 C3orf85 PADI1 MPHOSPH8 USP49 DTX2 SFTPA2 CD46 LACC1 WT1 FEZF2 SRD5A1 UQCRQ NOXO1 ZNF232 TRMO
MUC13 INTS6 NUP58 MANSC1 UEVLD IL1R2 IL26 LOC100286922 COQ8A CD300LB PFKFB2 GALNT9 LOC100506691 CYP2C18 ADAMTS17 FMO5 CCDC87 JAKMIP3 TUBGCP3 RIPK3 DAOA-AS1 SLC5A11 PERP LOC285819 LRP4
COASY POLR1D MAD1L1 FUT6 RBM26-AS1 KNCN CENPS RFC3 WFDC12 BICRAL SERPINA12 CABP5 RRM1 PIBF1 A4GNT PRKCA SCP2D1 SLC5A1 ADA LOC340074 PRCD GZMA PBX4 ATP9B PCNA
UGT2A3 CHMP4B TUBAL3 LOC400099 ARL4C PDIA3 PHF3 CST5 MTNR1A SREBF1 JMJD7 URB1 HNRNPAB HCRTR1 LINC02912 SIPA1L2 RAB20 ZNRF3 CST13P ZNF440 PRSS1 TXLNGY ANO9 LOC100505774 OR8B8
A1CF TTBK1 LINC00051 ERP44 GJB1 DPEP1 ASB17 MAS1L SLC1A5 CTNNBIP1 GOLT1A UMODL1 FASLG GP2 LOC100506379 GNRHR LOC100652931 DRD3 COX20 SLC35D2 PAFAH2 SLC35D3 LOC643355 KRTCAP3 COMMD6
MTMR11 SLC26A9 LOC93432 SPRR1A

Low expression (145):
SOAT1 ADCY3 CLCC1 KCTD6 RGS7BP PNRC1 BEX3 PCDHA10 HMGN3 RNF19A PTOV1 DNMT3B RDX IGLL3P FBXL2 KAT2B MAPK12 BBS2 CCDC121 ZNF639 KLHL5 TAB2 PRDX5 REXO1 MIGA1
LOC100507461 EEA1 MTA1 SEMA4C CFL2 ZNF75A USHBP1 SLC2A6 SS18 CDC50A TUBA1A ZBTB22 CITED2 TBL1X AGK LOC100506470 COL6A6 GINM1 VASN MYBL1 SNAPC1 MEAF6 TMEM64 ZNF319 BICD1
NAMPT KIF5B TCF24 SH3GLB1 CELA2B RALYL SHISA5 RAF1 MAP3K7 CCNY WDR47 E2F3 ZNF579 CDH18 DYNLT2B FLNA SMAD4 WDR48 TPST1 TBC1D19 ASAP1 HACE1 UPK3A PKD2 PHLPP2
LOC401317 MARK3 SPIRE1 LRRC41 NPC1 ABL2 PKN1 GRINA PFN2 RGS10 LOC100507507 SENP6 ZFTRAF1 PIP5K1C NFKBIA FMNL2 PHF13 HSF2 CCM2 UBXN6 GKAP1 SPEG SSBP2 ZNF644 CTDSP2
SPSB4 TEX26 F13B TBC1D22B ZNF331 SGSH FADS1 PKN2 MAP10 TIGD7 USP33 NME4 TBL1Y MARCHF2 IKBIP STX2 CLDND1 LOC100506844 PTGER2 DNAJB4 PIP4K2B C9orf72 GID4 SYNGR3 NR3C1
KIF25 ANGPTL7 CPNE8 GJD4 HLTF AKT1 ZNF134 DCDC1 UBE2G2 OTUD1 PDCD7 PDGFC FBXL4 ARL2BP GOPC FGF17 MXD4 NREP RNF146 PLEKHM2
